Transcription factor: NFE2 (nuclear factor, erythroid 2) (part 1 of 4)
Species: Homo sapiens
Database: UniBind robust binding sites
Method: ChIP-seq peaks with a well-placed motif match, within 1000 bases of a transcription start site; from most of the collection's experiments

Genes with a site, most supported first (8940):
AL354956.1, TNFRSF8, PADI4, UBR4, RHCE, MACO1, RN7SL371P, AC114489.1, ENSG00000235549, RPS8, AL592166.1, SNORD55, PRDX1, TTC39A, ORC1, PRPF38A, EVI5, GCLM, AHCYL1, PHTF1, SHC1, BCAN-AS2, SPTA1, FCRLB, ATP1B1,
Z97198.1, ENSG00000289573, LBR, C1orf198, GNG4, LGALS8, LGALS8-AS1, BX323046.2, ENSG00000291045, IL15RA, HACD1, ASAH2, SRGN, AIFM2, ENSG00000231471, ANXA7, DUSP13B, GHITM, AL603756.1, UROS, MIR6073, HPS5, GTF2H1, HTATIP2, OR4D9,
SLC3A2, FERMT3, ENSG00000289883, FOSL1, KDM2A, CLCF1, ENSG00000256514, AP003419.3, GSTP1, CREBZF, RBM7, C11orf71, ENSG00000255663, AP004609.1, HMBS, USP2-AS1, OR8F1P, OR8G2P, LINC00942, ENSG00000255966, GABARAPL1, STYK1, AC016957.2, RPAP3, ENSG00000257433,
AC074029.3, KMT2D, PTGES3, ENSG00000278400, B4GALNT1, AC135279.4, TBC1D15, TXNRD1, MAP1LC3B2, AC084018.2, DENR, ABCB9, OGFOD2, ENSG00000256028, UBC, MIR5188, LINC00426, SPART-AS1, SPART, ABHD4, AC243965.2, EGLN3, PSMA3, SLC38A6, ENSG00000258689,
GTF2A1, GTF2A1-AS1, ENSG00000259775, MIR4710, ENSG00000280396, MAP1A, CPEB1, CPEB1-AS1, UNKL, AC099482.1, SULT1A1, ALDOA, AC093512.1, SETD1A, AC135048.3, AC026471.4, LOC388282, NQO1, NQO1-DT, ENSG00000260156, AP1G1, ATXN1L, ENSG00000278862, DYNLRB2, ENSG00000259867,
OSGIN1, ENSG00000263370, RFFL, ATP6V0A1, MIR142, CLTC, AC091271.1, PRPSAP1, MFSD11, SRSF2, MAFG, MAFG-AS1, MILIP, ASPSCR1, SLC16A3, USP14, ENSG00000262001, DLGAP1-AS6, GNAL, AP005137.2, FECH, ENSG00000266304, PLPP2, ENSG00000252408, TNFSF9,
PDE4A, KEAP1, CCDC159, TPM4, ENSG00000288919, PLD3, ITPKC, APOC1, SLC1A5, AC026803.2, CLIP4, ACYP2, ENSG00000289065, ENSG00000226756, LINC01888, ENSG00000235035, DYSF, ENSG00000289327, RPSAP28, SH2D6, AC017002.6, PLEKHB2, NFE2L2, AC079305.1, AC083900.1,
LOC105373854, TUBA4A, TUBA4B, RNA5SP122, ENSG00000279164, HM13-AS1, OSER1, OSER1-DT, ZMYND8, ENSG00000289848, AL161937.1, LINC01275, LINC01270, ADRM1, CYYR1-AS1, ENSG00000156273, AP001053.1, KRTAP12-1, TANGO2, Z82244.2, Z82244.1, PRR5, TBC1D22A, TRCR1, PANX2,
ITPR1, BHLHE40-AS1, NGLY1, OXSM, NBEAL2, MAP4, TREX1, RNU1-62P, GBE1, NXPE3, ENSG00000289118, CDV3, LOC105374235, PCYT1A, NAA50P2, SH3TC1, ENAM, LIN54, LINC02945, ENSG00000243280, AC078850.2, SLC7A11, CLCN3, LINC02226, MIR4458HG,
AC091965.1, LOC100419318, ENSG00000250984, PELO-AS1, AC123595.1, AC123595.2, LUCAT1, Metazoa_SRP, LINC02863, ENSG00000288758, VTRNA1-1, ENSG00000292256, VTRNA1-2, LARP1, ENSG00000289702, CANX, SQSTM1, MIR4645, ENSG00000271361, ENSG00000288612, ENSG00000234261, KIAA0319, H4C8, ENSG00000289447, ZSCAN31,
HSP90AB1, GCLC, LINC01564, DST, BEND6, LINC02542, ME1, TPD52L1, LINC02539, ENSG00000288551, ENSG00000289851, LPAL2, GPR146, GNA12, AP5Z1, IGF2BP3, SKAP2, LOC105375344, CDK14, ZNF3, ENSG00000290116, IFRD1, CAV2-DT, TMEM209, SSMEM1,
LINC-PINT, MKLN1, ENSG00000288997, CHPF2, DMTN, AC107373.3, GSR, ENSG00000202360, RN7SL329P, PVT1, DNAI1, FAM219A, VCP, MSANTD3, TXN, AMBP, PIR, DUSP21, ENSG00000279155, FTX, IKBKG, CLIC2, CAMTA1, RERE, EMC1-AS1,
RPS6KA1, RCC1, ENSG00000284543, KHDRBS1, PHC2, NCDN, KIAA0319L, STK40, MEAF6, Y_RNA, RIMKLA, LOC107984948, RNU5D-1, DYNLT4, BTBD19, ENSG00000290041, LINC01562, NRDC, TTC4, CACHD1, ENSG00000224493, USP33, TTLL7, ZNF326, ENSG00000228175,
RN7SKP123, DNTTIP2, MTATP6P13, MTCO3P21, MTND3P21, ENSG00000250890, CLCC1, PSMA5, AL450468.2, KCNA2, CHD1L, ECM1, CDC42SE1, KPRP, S100A2, UBAP2L, LTAP1, LENEP, ENSG00000289103, RIT1, LOC124900449, IFI16, NHLH1, CD84, MPZ,
RABGAP1L, MR1, LAMC1, IVNS1ABP, LINC01353, TMCC2, MIR3122, ENSG00000213033, CAPN2, LOC101927401, ENSG00000258082, LINC01348, B3GALNT2, GCSAML, OR2T10, PITRM1, LOC107984195, ENSG00000279819, ENKUR, CREM, AL392046.1, ENSG00000223910, CTNNA3, HK1, TACR2,
VDAC2, CCSER2, SNCG, LIPM, IFIT3, IDE, KIF11, ENSG00000288526, ARHGAP19, ARHGAP19-SLIT1, BLOC1S2, MIR1307, GSTO1, ENSG00000288933, NHLRC2, DCLRE1A, CCDC186, MIR2110, TIAL1, AC131934.1, PRADX, OR2AG2, ENSG00000255159, ZBED5, ZBED5-AS1,
LOC124902629, ENSG00000289919, ENSG00000254680, UEVLD, SPTY2D1, DCDC1, LOC124902847, ENSG00000255139, RN7SKP192, BEST1, AP003064.1, BSCL2, PPP1R14B, PPP1R14B-AS1, AP005273.1, NEAT1, ENSG00000289259, ENSG00000290061, SPTBN2, ARAP1, P2RY6, ENSG00000291249, GAB2, CRYAB, AP001267.4,
TRIM29, OR8B4, ENSG00000229386, TMEM218, ENSG00000289631, TIRAP, PRDM10, PRDM10-DT, LOC105369595, NINJ2, GAPDH, MIR200CHG, C1S, ACSM4, ZNF705A, CLEC9A, ENSG00000256803, EPS8, DERA, CMAS, ENSG00000256482, AC022509.4, ENSG00000255968, SLC38A2, SLC38A2-AS1,
TUBA1C, ENSG00000258101, KRT18, KRT8, MYG1, TMT1B, CD63, CD63-AS1, ENSG00000274823, STAT6, RNU4-65P, NAP1L1, ENSG00000286021, LOC100287148, MIR1827, NUP37, PARPBP, SELPLG, SSH1, ALDH2, AC009731.1, RNFT2, PSMD9, ENSG00000256950, AC069503.4,
ENSG00000279283, IFT88, LOC105370103, LNX2, POMP, ENSG00000289569, LINC00563, INTS6-AS1, AL160254.1, TRAJ6, TRAJ5, ENSG00000280129, PSMB5, SLC7A8, RNU6-1138P, BCL2L2, STXBP6, ENSG00000289180, ACYP1, ZC2HC1C, CIPC, ENSG00000259164, STON2, ENSG00000258826, HISLA,
PSMC1, AL356017.1, MIR539, MIR889, ENSG00000289862, KLC1, GABRB3, FAN1, EMC4, ENSG00000175779, BAHD1, TMEM62, RN7SL487P, AC018904.2, ANXA2, ENSG00000286457, USP3, AC007950.2, AC103691.1, ENSG00000259265, PAQR5, PKM, HEXA, HEXA-AS1, ENSG00000260729,
PSMA4, SNHG21, AC105339.6, ZNF592, ENSG00000285667, ISG20, AC021422.1, PRC1-AS1, FAM174B, ENSG00000289017, ARRDC4, LUC7L, ABCA3, ABCA17P, SRRM2-AS1, UBN1, CARHSP1, AC087190.2, MTND5P33, AC130651.1, SULT1A2, MAZ, AC009133.2, ENSG00000280607, GDPD3,
ADGRG1, ENSG00000245768, PSMD7, PSMD7-DT, ATMIN, CMIP, ANKRD11, VPS53, MIR22, WDR81, MIR22HG, AC091153.2, PSMB6, NLRP1, ACADVL, DLG4, FGF11, AC015908.4, PMP22, ENSG00000280198, ATAD5, RPS17P3, LRRC37B, SLFN12, AC015911.2,
LOC101927369, ENSG00000275613, SYNRG, AC243585.2, DBF4B, HOXB3, RN7SKP14, SCPEP1, ARSG, JPT1, MIR636, SEC14L1, SNHG20, SCARNA16, MIR6516, CYTH1, BAIAP2, AC139149.1, TEX19, ENSG00000279744, TGIF1, AP005271.1, AFG3L2, MAPRE2, GALNT1,
PIAS2, KATNAL2, MRO, TXNL1, NEDD4L, AC015819.2, BSG, ENSG00000267751, MIDN, ENSG00000288704, GNA15-DT, GTF2F1, MIR6790, FARSA, CYP4F3, EPS15L1, ENSG00000289330, GDF15, REX1BD, GATAD2A, AC123912.2, ZNF43, AC010504.1, ENSG00000289845, ALKBH6,
ENSG00000248101, SAMD4B, C19orf47, ENSG00000267188, ZNF229, ERCC1, ENSG00000267990, NLRP4, ZNF544, ENSG00000283515, AC082651.4, RRM2, E2F6, MIR3681HG, ENSG00000290030, RN7SKP168, KRTCAP3, BABAM2, RBKS, PPP1CB, LOC100505774, RNU6-951P, AC008280.3, RTN4, RNU6-634P,
SERTAD2, LOC105369167, PCBP1-AS1, PCBP1, SFXN5, MTHFD2, ST3GAL5, LIMS1, ENSG00000278962, ENSG00000231747, SLC20A1, ENSG00000237753, PAX8, AC104653.2, TMEM37, RNU4ATAC, ENSG00000265451, AC068282.2, GPR148, ZRANB3, UBXN4, AC009951.5, LOC105373682, MTND5P30, MTND4P28,
GALNT5, ACVR1, PSMD14, PSMD14-DT, STAT4-AS1, HECW2, CASP8, ENSG00000229647, METTL21A, TNS1, DNAJB2, PTPRN, FAM124B, SRXN1, NSFL1C, MCTS2, NECAB3, AL121906.1, ENSG00000235214, AL035420.1, NORAD, RNU6ATAC38P, MMP9, SNAP23P1, RTF2,
MIR99AHG, SOD1, ENSG00000234509, ENSG00000237945, MX2, MX1, SUMO3, XKR3, ENSG00000289489, ZNRF3-AS1, RNU6-1219P, RHBDD3, EWSR1, ENSG00000249590, PISD, APOL2, Z82215.1, AL021707.7, CBX6, TNRC6B, BX539320.1, MAPK12, ENSG00000235629, SH3BP5, ENSG00000226427,
NKIRAS1, NR1D2, DYNC1LI1, ENSG00000223899, AC006058.3, CCDC12, MIR4271, HYAL3, NAA80, ATXN7, AC134508.2, NIT2, LINC01215, MYH15, ZBTB20, ARHGAP31-AS1, MYLK, ENSG00000229048, ATP2C1, AC096992.2, EIF5A2, AC061708.1, ABCC5-AS1, ABCF3, BCL6,
ENSG00000214145, SDHAP2, DYNLT2B, TM4SF19-AS1, ENSG00000272741, DRC9, LMLN, SLC26A1, MED28, MED28-DT, LOC105374524, PI4K2B, SEPSECS, ENSG00000281501, LINC01258, TLR6, SRD5A3-AS1, RUFY3, CXCL8, LOC101928893, AFF1, SPP1, LINC03140, ENSG00000145391, AC097375.5,
ENSG00000250636, AC074194.1, ENSG00000249539, LOC124901165, ENSG00000248118, AC116361.1, OXCT1, ENSG00000249069, CDK7, TNPO1, DMGDH, BHMT2, XRCC4, TMEM167A, LYSMD3, SLF1, KIAA0825, AC025766.1, GIN1, PPIP5K2, KLHL3, HSPA9, GNPDA1, RBM27, RBM27-POU4F3,
SH3TC2, MIR584, SH3TC2-DT, G3BP1, LOC100652758, LINC02159, LOC105377730, ENSG00000289170, ATP6V0E1, LINC01484, RREB1, SNRNP48, PHACTR1, LOC100130357, ENSG00000232947, LNC-LBCS, E2F3, TDP2, ACOT13, C6orf62, ENSG00000288851, VN1R13P, ENSG00000237154, AL031118.1, H4C12,
ZNF165, MDC1, TUBB, ENSG00000289637, HLA-DOB, BRD2, AL645941.1, HCG25, ENSG00000289975, KCTD20, PXT1, TREML4, SLC35B2, CRISP1, LOC128092246, NDUFAF4, ENSG00000287933, FAM184A, ENSG00000288977, LOC102723690, STXBP5-AS1, LINC02840, ENSG00000275419, ARID1B, MICALL2,
ENSG00000225981, AC006483.2, IL6, IL6-AS1, ENSG00000286507, MTURN, ENSG00000196295, AQP1, MATCAP2, ANLN, EPDR1, STK17A, PURB, AC004854.2, YWHAG, TMEM243, FBXO24, TRIP6, MIR6875, MUC12-AS1, ASB15, ENSG00000224897, CCDC136, AC083862.2, CYREN,
TBXAS1, HIPK2, ENSG00000272661, RHEB, PRKAG2, LINC01287, ENSG00000229365, AC079200.1, TDH-AS1, AC025062.3, CLU, AC137579.1, RNU6-323P, GOLGA7, CHRNA6, ENSG00000290028, CPA6, PARAIL, YWHAZ, RPL5P24, SYBU, MED30, ENSG00000253819, ENSG00000253266, SLC45A4,
AC067930.3, SACK1H, MIR4664, EXOSC4, AC109322.1, ENSG00000290230, KDM4C, RPL36AP34, C9orf72, AQP3, ENSG00000287287, TESK1, ENSG00000288586, GRHPR, ENSG00000288771, ZFAND5, UBQLN1, UBQLN1-AS1, ISCA1, CENPP, RAD23B, RPL31P43, ATP6V1G1, GSN, AL513122.2,
AL161731.1, AL360268.1, LOC124900275, LINC02846, TBL1X, TMSB4X, TCEANC, GK, ENSG00000235685, CCNB3, ENSG00000270497, DGAT2L6, NAP1L2, ENSG00000223546, CUL4B, ENSG00000231513, ARHGEF6, RNU6-383P, RN7SL697P, SMIM9, SKI, ICMT, ICMT-DT, MIR4252, KLHL21,
ENSG00000237436, PARK7, ENSG00000232912, ENO1, ENO1-AS1, AL031291.1, AGTRAP, CLCN6, MTHFR, MFN2, AL096840.2, PRDM2, EFHD2, LOC124903852, CASP9, RCC2, ALDH4A1, PITHD1, ELOA-AS1, SRSF10, SH3BGRL3, DHDDS, SYTL1, EYA3, LAPTM5,
ENSG00000229167, TINAGL1, HDAC1, SFPQ, PSMB2, C1orf216, LSM10, MRPS15, MIR6732, AIRIM, INPP5B, MACF1, LINC02811, RLF, SLC2A1, SLC2A1-DT, ATP6V0B, ENSG00000285649, TOE1, MUTYH, KLHL27, MAST2, ENSG00000232022, ENSG00000291138, RNF11,
CC2D1B, AL513218.2, YIPF1, TTC22, JUN, ENSG00000290013, ENSG00000237352, AL592431.2, ROR1-AS1, AL445205.1, JAK1, RNU6-1176P, MIER1, GADD45A, IFI44L, SPATA1, GNG5, CLCA4, CLCA4-AS1, ENSG00000267561, ENSG00000234518, ENSG00000227832, MYBPHL, STRIP1, RBM15,
RBM15-AS1, LAMTOR5, LAMTOR5-AS1, MRPL53P1, DCLRE1B, AP4B1, LINC02868, HJV, RNVU1-8, BOLA1, H2AC21, ANP32E, RNU2-17P, MLLT11, S100A9, INTS3, AL513523.4, TPM3, LOC124904806, IL6R, IL6R-AS1, AL162591.2, PMVK, AL451085.1, ASH1L,
MSTO1, KHDC4, LMNA, PRCC, LINC02772, AIM2, TAGLN2, B4GALT3, NDUFS2, ENSG00000289141, MGST3, ENSG00000234142, Z99943.1, ENSG00000250762, SLC19A2, Z99572.1, DNM3, TEX50, RC3H1, RC3H1-DT, ENSG00000231378, SOAT1, ENSG00000224620, QSOX1, OVAAL,
TSEN15, ENSG00000273004, RNU6-1240P, RO60, ENSG00000228167, ENSG00000232296, ARL8A, ENSG00000236911, CD46, ENSG00000203709, ENSG00000289071, C1orf74, ENSG00000226036, RPS6KC1, BROX, AIDA, TLR5, DEGS1, WDR26, ENSG00000289962, LINC01703, ENSG00000275406, IBA57, AL160004.1, RNU1-74P,
AL360006.1, AL359259.1, ENSG00000227671, ENSG00000290683, MIR3124, ZNF672, ENSG00000289994, AL355303.1, FBH1, LOC124902573, RNU6-535P, CELF2, CDC123, AL355870.1, BEND7, VIM, ENSG00000235020, AIFM1P1, ARHGAP21, LINC00836, ENSG00000289350, RAB18, AL359546.1, EPC1, CCDC7,
ENSG00000286409, ENSG00000288987, VN1R54P, BMS1, AL139237.1, LINC02659, OGDHL, ENSG00000226200, MIR3924, CISD1, ANK3, AL592430.2, JMJD1C, RPL12P8, RUFY2, SAR1A, SLC29A3, PSAP, ENSG00000230526, ASCC1, ANAPC16, DNAJB12, ENSG00000237139, CAMK2G, TSPAN14,
ENSG00000233703, LINC00858, PTEN, KIF20B, AL157400.3, ENSG00000232229, HHEX, FRA10AC1, RNU6-271P, DNMBP, OLMALINC, ENSG00000289301, LDB1, PPRC1, NOLC1, RPS15AP29, TAF5, SMC3, ENSG00000234017, LOC124900297, BAG3, AC025947.1, TACC2, AL731577.2, ENSG00000289280,
LINC00601, AL162274.1, JAKMIP3, PWWP2B, ENSG00000289039, ENSG00000289633, CALY, SIRT3, PSMD13, RN7SL838P, TALDO1, RPLP2, CD151, TOLLIP, TOLLIP-DT, CTSD, AC068580.1, ENSG00000250644, CD81, ZNF195, LINC02749, C11orf40, AC113331.1, OR52Z1, ENSG00000236248,
AC091564.6, MRPL17, OR6A2, NRIP3, NRIP3-DT, AP006259.1, TMEM41B, LINC02709, AMPD3, AC013549.3, PTH, FAR1, ENSG00000254791, LINC02683, PSMA1, ENSG00000256206, ENSG00000254453, ENSG00000254537, C11orf91, NAT10, EHF, CD44, CD44-DT, TRIM44, ENSG00000254562,
ALKBH3, ENSG00000246250, ALKBH3-AS1, AC087521.3, ACCSL, ACCS, AC044839.2, CRY2, PSMC3, CELF1, YPEL4, LPXN, ZFP91, ENSG00000255073, ENSG00000289621, LOC102723575, OSBP, OR10Y1P, ENSG00000270929, MS4A5, DAGLA, LINC02733, INCENP, ROM1, EML3,
TAF6L, AP001160.2, WDR74, ATL3, PPP2R5B, SLC25A45, FRMD8, ENSG00000278050, ENSG00000278144, MALAT1, ENSG00000290026, AP5B1, YIF1A, RNU1-84P, RBM4B, ENSG00000179038, AP001885.2, ALDH3B1, TCIRG1, FADD, ANAPC15, LOC105369376, ENSG00000256347, RAB6A, ENSG00000256898,
AP001972.2, ENSG00000255507, AP003168.2, CLNS1A, INTS4, AP003086.1, RAB30, RAB30-DT, PICALM, ENSG00000270689, ENSG00000270578, LOC107984377, RN7SKP115, POGLUT3, PAFAH1B2, ATP5MG, AP001267.1, ENSG00000285827, VPS11, LOC124902769, ENSG00000289553, OR8D4, OR10S1, OR8G7P, OR8G1,
OR8G5, OR8B8, OR8B12, RPUSD4, SIRAL1, RNU6ATAC12P, CCDC77, AC005293.1, TSPAN9, CHD4, ENSG00000285238, ZNF384, ENSG00000289303, CLEC1B, ARHGDIB, STRAP, PIK3C2G, ENSG00000255960, AEBP2, LINC02955, AC023510.1, SSPN-AS1, CCDC91, AC022364.1, RESF1,
ENSG00000255760, KIF21A, YAF2, PPHLN1, AC008083.3, ENSG00000257906, ENSG00000271547, ENSG00000258017, MIR1293, LARP4, RN7SL519P, RNU6-199P, CELA1, EIF4A1P4, ITGB7, OR10AE3P, BLOC1S1, ENSG00000258311, MMP19, MYL6B, BAZ2A, R3HDM2, R3HDM2-DT, DCTN2, CDK4,
PPM1H, TBK1, AC073530.1, SLC35E3, MDM2, BEST3, TSPAN8, RAB21, GLIPR1L2, METTL25, CCDC59, AC084365.1, METAP2, ARL1, SLC41A2, ENSG00000289344, CORO1C, ERP29, TMEM116, TBX3, RPL36P15, AC026367.2, RPL17P37, BICDL1, GCN1,
RNF10, LOC128071547, CABP1, KDM2B, TIALD, B3GNT4, DIABLO, CLIP1, ENSG00000289831, AC117373.2, ENSG00000280311, GOLGA3, CRYL1, ENSG00000273628, ENSG00000186184, SLC46A3, SLC7A1, ENSG00000225039, UBE2L5, ENSG00000288767, KBTBD6, KBTBD6-DT, KBTBD7, TPT1, ENSG00000170919,
LCP1, MED4, RB1, RB1-DT, FNDC3A, AL161421.1, PHF11, RCBTB1, SPRYD7, DLEU2, ENSG00000279677, LOC124903183, AL137781.1, AL161896.1, AL138694.1, ENSG00000229938, IRS2, AL162497.1, PRECSIT, ENSG00000229152, ENSG00000290808, TUBGCP3, AL139384.2, LAMP1, GAS6,
GAS6-DT, OR4U1P, OR11H6, RNASE12, ZNF219, AL161668.1, OR5AU1, TRAJ8, TRAJ7, RNF212B, PABPN1, JPH4, TINF2, ENSG00000289979, AL356756.1, SCFD1, RPL27P1, HECTD1, HEATR5A, HEATR5A-DT, RNU6-7, RNU6-8, SRP54, ENSG00000258704, PSMA6,
FBXO33, LOC105370460, RNA5SP384, DNAAF2, DMAC2L, MAP4K5, ATL1, FRMD6, FBXO34, FBXO34-AS1, KTN1, RN7SL461P, L3HYPDH, ENSG00000258563, ENSG00000258445, GPX2, AC004817.3, DPF3, MIDEAS, LIN52, AC013451.2, LOC100419503, GPATCH2L, AC016526.4, ENSG00000284959,
AL136040.2, GALC, DGLUCY, SYNE3, SNHG10, SCARNA13, AL158800.1, SLC25A29, ENSG00000259023, ZNF839, ACTC1, GJD2-DT, SPRED1, BUB1B, ENSG00000137843, CCDC32, TYRO3, SERF2, EIF3J, EIF3J-DT, SHF, AC051619.8, GABPB1, GABPB1-IT1, CYP19A1,
MAPK6, MAPK6-DT, RPS13P8, ENSG00000259712, ZNF280D, TCF12-DT, TCF12, MTND5P32, PLEKHO2, ENSG00000249240, HACD3, DIS3L, DIS3L-AS1, MAP2K1, SNAPC5, SMAD3, RNU6-1, RPLP1, ARIH1, ENSG00000261423, ADPGK, ADPGK-AS1, CLK3, AC100835.1, PPCDC,
PRMT2IP, SNUPN, ENSG00000260235, ENSG00000279421, MORF4L1, AP3B2, ENSG00000259315, ENSG00000279758, ZSCAN2, AC103871.1, DET1, ENSG00000259676, RN7SL346P, GDPGP1, CIB1, ENSG00000284626, LINC01585, PRC1, CHD2, MIR3175, NR2F2-AS1, NR2F2, ENSG00000251209, SELENOS, RHBDF1,
RAB40C, CLCN7, ATP6V0C, ENSG00000259784, PRSS30P, FLYWCH1, ENSG00000289281, AC004233.1, CDIP1, UBALD1, ENSG00000285567, ENSG00000260289, USP7, TEKT5, TNFRSF17, SNX29, NPIPB2, ENSG00000260488, AC007601.2, ENSG00000259899, AC010333.3, VPS35L, ENSG00000285303, ABCA15P, ENSG00000283421,
AC009035.1, XPO6, APOBR, SGF29, AC020765.2, ENSG00000290680, AC009133.4, ZNF48, ZNF771, FBRS, PHKG2, ZNF668, ZNF646, ITGAX, SHCBP1, PHKB, ITFG1, CYLD, CYLD-AS1, MIR3181, AC109462.1, CES5A, MT2A, NUP93, ADGRG3,
SPMIP8, GOT2, AC040174.2, ENSG00000260851, TK2, CKLF, CKLF-CMTM1, CBFB, NOL3, PLEKHG4, CENPT, NRN1L, ENSG00000261395, NIP7, COG8, WWP2, EXOSC6, ZNF19, MLKL, TMEM170A, ENSG00000261717, AC027279.2, AC092130.1, ENSG00000197943, MIR5093,
ENSG00000268804, AC093519.2, ENSG00000289423, MAP1LC3B, ZC3H18, ENSG00000289151, RPH3AL-AS1, BHLHA9, CLUH, AC005696.1, HASPIN, CAMKK1, CYB5D2, AC087292.1, ALOX12P2, SPICP3, BACC1, SLC16A13, GPS2, PLSCR3, CYB5D1, NAA38, CNTROB, TMEM107, ENSG00000266824,
GAS7, CDRT8, TTC19, ZSWIM7, UBB, SREBF1, ALKBH5, ENSG00000262262, SACK1G, AC004702.1, MAP2K3, WSB1, MIR4522, LINC03146, KSR1, AC061975.1, TMEM97, SPAG5, ENSG00000227543, SUPT6H, SDF2, TLCD1, AC010761.6, EFCAB5, BLMH,
AC011840.3, ENSG00000279431, AC005899.8, CCL8, LIG3, AC015911.5, PSMD3, ENSG00000236473, STAT5B, NAGLU, VAT1, WHSC1L2P, MIR6782, SLC25A39, LOC124904009, NMT1, DCAKD, CDC27, OSBPL7, AC018521.3, AC103702.1, AC027801.3, DYNLL2, DYNLL2-DT, TSPOAP1,
TSPOAP1-AS1, TRIM37, LOC124904039, DHX40, SCARNA20, APPBP2, ENSG00000259349, MRC2, ENSG00000279713, CCDC47, DDX42, PSMC5, FTSJ3, ERN1, ENSG00000289957, SNORD104, SNHG25, SNORA50C, ENSG00000281311, ENSG00000271779, AMZ2P1, ENSG00000289587, PSMD12, KPNA2, AMZ2,
H3-3B, UNC13D, TRIM47, TRIM65, AC087289.2, ENSG00000267518, AANAT, UBE2O, SEPTIN9, AC100791.1, GAA, CARD14, AC087741.1, ENSG00000280351, NPLOC4, TSPAN10, CENPX, AC132872.1, LINC01970, SECTM1, QTGAL, NDC80, METTL4, LINC00667, ENSG00000264575,
AP001496.2, VAPA, ENSG00000266604, TUBB6, ABHD3, RBBP8-AS1, RIOK3, TTR, ZSCAN30, TPGS2, KIAA1328, EPG5, MIR4320, LINC01929, BCL2, ENSG00000264845, LINC02864, ENSG00000280205, ENSG00000276397, ADNP2, TMEM259, RNU6-2, ABCA7, ENSG00000279753, AC005329.3,
DAZAP1, RPS15, ATP8B3, AC012615.1, PLEKHJ1, SF3A2, MIR6789, NFIC, MFSD12, AC005786.2, HMG20B, EEF2, UBXN6, AC011498.1, MYDGF, ENSG00000290068, PLIN3, ENSG00000289543, TUBB4A, SH2D3A, STXBP2, AC008763.1, TIMM44, AC010336.8, CD320,
ZNF558, MBD3L1, AC008734.2, ZNF699, ZNF426, ZNF426-DT, ICAM1, ENSG00000167807, FDX2, ZNF20, ZNF791, ZNF490, AC011446.3, YJU2B, RFX1, AC022098.4, ENSG00000266913, AC004257.1, RASAL3, MYO9B, HAUS8, ENSG00000273654, PGPEP1, KXD1, UBA52,
ENSG00000274503, AC005616.1, ENSG00000288790, LSM14A, FXYD5, WDR62, CAPNS1, ZNF567, ENSG00000225975, GMFG, AC011445.2, NUMBL, COQ8B, TMEM91, PCAT19, RABAC1, PLAUR, ZNF222, ENSG00000267022, ENSG00000267144, ZNF227, ZNF233, ZNF235, NKPD1, VASP,
CALM3, DACT3, DACT3-AS1, MIR3190, MIR3191, ENSG00000278999, EMP3, PPP1R15A, BAX, HRC, ATF5, MYH14, KLKP1, ENSG00000267905, ENSG00000269842, MYADM, ENSG00000186152, AC010327.5, AC010327.7, TMEM150B, SBK3, ZNF787, ENSG00000266907, ZNF547, TRAPPC2B,
ENSG00000268133, ENSG00000236008, ID2, ID2-AS1, ODC1, SNORA80B, GREB1, NBAS, SLC35F6, AGBL5, AGBL5-AS1, ABHD1, TRIM54, GCKR, FOSL2, AC074011.1, YPEL5, LINC03063, LINC02613, RNU6-851P, LINC01914, RNU6-137P, LINC02583, LOC124906002, ENSG00000284608,
AC016722.1, BCYRN1, RNU6-997P, PSME4, HMGB1P31, ENSG00000225226, USP34, USP34-DT, ENSG00000277498, AC092567.1, RAB1A, SPRED2, VTRNA2-2P, LINC01829, AC017083.1, CNRIP1, RNU6-1216P, RNA5SP96, MXD1, ATP6V1B1-AS1, MTND5P27, MTND4P25, RPL37P10, SUCLG1, ENSG00000289076,
AC062037.3, STARD7, ENSG00000204685, ANKRD39, UNC50, COA5, TSGA10, LIPT1, ENSG00000273155, IL18RAP, ENSG00000235319, ENSG00000236877, RANBP2, IL1RN, PTPN4, SFT2D3, SMPD4, MZT2B, MTND5P23, LCT-AS1, LRP1B, MTND5P24, ENSG00000234119, LOC124900532, NMI,
AC008063.2, AC019197.1, ABCB11, ENSG00000232555, LINC01960, LNPK, DUSP19, ENSG00000286152, ZC3H15, ENSG00000235616, AC006460.1, CLK1, CFLAR, ALS2, NBEAL1, ENSG00000279220, AC122136.1, LINC01963, RNA5SP120, CNPPD1, RETREG2, ENSG00000289157, ITM2C, ENSG00000230385, ENSG00000251485,
HJURP, LOC101927896, GPR35, FAM110A, SDCBP2, SDCBP2-AS1, UBOX5, FASTKD5, SYNCRIPP1, BFSP1, NANP, ZNF337-AS1, MAPRE1, CDK5RAP1, ENSG00000288878, TRPC4AP, LOC124900460, SPAG4, BLCAP, ENSG00000232493, SGK2, HNF4A-AS1, SERINC3, SDC4, AL162458.1,
ZNF335, LOC101927377, ENSG00000289329, AL354813.1, SNORD12, SNORD12B, ENSG00000277967, SPATA2, CEBPB, CEBPB-AS1, PTPN1, ENSG00000197670, PFDN4, CASS4, ENSG00000280387, PCK1, VAPB, AL121917.2, GNAS, PPP1R3D, FAM217B, LOC105372703, LOC105376995, FNDC11, TPD52L2,
ENSG00000290226, C20orf204, AC079801.1, ENSG00000233236, MIR155, GRIK1-AS3, KRTAP27-1, AP000254.2, MRAP-AS1, ENSG00000159216, RNU6-992P, CBR3, CBR3-AS1, ENSG00000289445, BRWD1, ENSG00000255568, UBASH3A, PKNOX1, PDXK, CSTB, ENSG00000289546, ENSG00000182912, BX322557.2, ENSG00000289448, MIR6815,
LSS, DIP2A, S100B, GNB1L, RTL10, ENSG00000289960, TXNRD2, DGCR6L, AC007663.3, CRKL, LOC107985532, MIR301B, MIR130B, IGLV6-57, LOC124900476, CRYBB2P1, GAS2L1, LOC102723305, AC000035.1, ENSG00000289846, RNU6-564P, AC004832.4, EIF4ENIF1, AL096701.4, PRR14L,
RPL17P52, TOM1, AL008635.1, ENSG00000288777, APOL4, MYH9, AL022313.4, PLA2G6, MAFF, JOSD1, SUN2, ENSG00000229999, ENSG00000235513, CCDC134, SCUBE1-AS1, KIAA0930, EGOT, THUMPD3-AS1, CRELD1, AC018809.2, GHRL, TIMP4, XPC, LSM3, LINC01267,
RBSN, ENSG00000289750, RNU6-454P, HACL1, BTD, ANKRD28, DPH3, OXNAD1, CMC1, OSBPL10-AS1, MLH1, EPM2AIP1, LRRFIP2, VILL, DDTP1, CSRNP1, AC092053.2, AC099332.1, LOC124906232, ENSG00000186448, ENSG00000233509, CCR3, COL7A1, P4HTM, LOC124909376,
ENSG00000283189, IQCF1, AC097015.1, SELENOK, ENSG00000289063, ENSG00000240708, ENSG00000272146, MITF, AC017015.2, PROS1, CLDND1, CLDND1-AS1, ENSG00000285635, TOMM70, ZBTB11, ZBTB11-AS1, CD47, LINC02042, CD200R1, ATP6V1A, AC108693.2, TIMMDC1, ENSG00000272662, NR1I2, PARP14,
RUVBL1, RPN1, ACAD9, ACAD9-DT, CNBP, LOC105374101, ENSG00000289351, AC137695.3, MBD4, IFT122, ENSG00000250129, MRPS22, ZBTB38, RNF7, ENSG00000285558, TFDP2, PAQR9, PAQR9-AS1, AC018450.2, SLC9A9, DIPK2A, RNF13, SERP1, SELENOT, LOC101928105,
SIAH2, ENSG00000289005, ENSG00000290079, LOC105374171, RPL7AP24, AC084036.1, RPL23AP42, MTND4LP10, ENSG00000242178, PDCD10, AC073288.1, RPL22L1, PLD1, LINC00501, AC083801.2, ALG3, EEF1AKMT4, EEF1AKMT4-ECE2, EIF4G1, ENSG00000288576, TRA2B, NMRAL2P, ENSG00000197099, CCDC50, LINC02026
